Ferroptosis drivers, FerrDb: gene and evidence
Organism: Homo sapiens

RPL8: Required in erastin-induced ferroptosis. Silencing of it conferred against erastin-induced ferroptosis [RPL8 promotes Ferroptosis; validated; PMID 22632970]
IREB2: Required in erastin-induced ferroptosis. Silencing of it conferred against erastin-induced ferroptosis [IREB2 promotes Ferroptosis; validated; PMID 22632970] The gene targets of the enriched shRNAs are potential genes that positively regulate ferroptosis [IREB2 promotes Lipid ROS, Lipid ROS promotes Ferroptosis; screened; PMID 27514700] Further studies have found that ART could lead to the accumulation of IRP 2 a in hepatic stellate cell by inhibiting the ubiquitination of it, thus inducing the increase of iron in HSC (hepatic stellate cell), which could product a large number of ROS (reactive oxide species), resulting the occurrence of ferroptosis in cells [IRP2 promotes Fe, Fe promotes ROS, ROS promotes Ferroptosis; deduced; PMID 32947011] IRP2 Silencing Attenuated Hemin-Induced Ferroptosis in Primary Neurons in vitro [IREB2 inhibits FPN, FPN inhibits Ferroptosis, IREB2 inhibits FTH1, FTH1 inhibits Ferroptosis; validated; PMID 34307348] IRP2 activation increases intracellular Fe+2 pool and sensitize cells to ferroptosis [IREB2 promotes Ferroptosis; validated; PMID 34039609] IRP2 overexpression causes the iron deposit and lipid peroxidation to induce ferroptosis [IREB2 promotes p53, p53 inhibits SLC7A11, SLC7A11 inhibits ALOX12, ALOX12 promotes Ferroptosis; validated; PMID 38936518]
ATP5MC3: Required in erastin-induced ferroptosis. Silencing of it conferred against erastin-induced ferroptosis [ATP5MC3 promotes Ferroptosis; validated; PMID 22632970]
CS: Required in erastin-induced ferroptosis. Silencing of it conferred against erastin-induced ferroptosis [CS promotes Ferroptosis; validated; PMID 22632970]
EMC2: Required in erastin-induced ferroptosis. Silencing of it conferred against erastin-induced ferroptosis [EMC2 promotes Ferroptosis; validated; PMID 22632970]
ACSF2: Required in erastin-induced ferroptosis. Silencing of it conferred against erastin-induced ferroptosis [ACSF2 promotes Ferroptosis; validated; PMID 22632970] The qPCR results showed that the expression levels of HSPB5, Alox8, PTGS2 and ACSF2, which were positively related to  ferroptosis, were significantly up-regulated after Rotenone treated mBOs ([2-ΔCt_Rotenone/2-ΔCt_PBS] > 1.2) [ACSF2 promotes Ferroptosis; deduced; PMID 35919817] O-GlcNAcylation at serine 385 (S385) of ACSF2 mediated its effect on promoting ferroptosis [ACSF2 promotes Ferroptosis; validated; PMID 39666251]
NOX1: Suppresses erastin-induced ferroptosis when inhibited by inhibitor [NOX1 promotes Ferroptosis; deduced; PMID 22632970] NOX1 triggers ferroptosis and ferritinophagy, contributes to Parkinson's disease [NOX1 promotes Ferroptosis; validated; PMID 38876456]
CYBB: Suppresses erastin-induced ferroptosis when inhibited by inhibitor [CYBB promotes Ferroptosis; deduced; PMID 22632970] Nox2 inhibition reduces trophoblast ferroptosis in preeclampsia via the STAT3/GPX4 pathway [CYBB inhibits (STAT3/GPX4), (STAT3/GPX4) inhibits Ferroptosis; validated; PMID 38460811]
NOX3: Suppresses erastin-induced ferroptosis when inhibited by inhibitor [NOX3 promotes Ferroptosis; deduced; PMID 22632970]
NOX4: Suppresses erastin-induced ferroptosis when inhibited by inhibitor [NOX4 promotes Ferroptosis; deduced; PMID 22632970] Inhibition of NADPH oxidase 4 (NOX4) blocked ferroptosis [NOX4 promotes Lipid ROS, Lipid ROS promotes Ferroptosis; validated; PMID 28297659] Activated  Nox4  contributes to  PAB-induced  ferroptotic cell death. knockdown made cells resistant to PAB-induced death [NOX4 promotes H2O2, H2O2 promotes Lipid ROS, Lipid ROS promotes Ferroptosis; validated; PMID 29702192] Knockdown inhibited ferroptosis [NOX4 promotes Ferroptosis; validated; PMID 31196626] NOX4 promotes ferroptosis by oxidative stress-induced lipid peroxidation in human astrocytes [NOX4 inhibits Mitochondrial respiration ATP production, Mitochondrial respiration ATP production inhibits Impaired mitochondrial metabolism, Impaired mitochondrial metabolism promotes Oxidative stress-induced lipid peroxidation, Oxidative stress-induced lipid peroxidation promotes Ferroptosis; validated; PMID 33774476] All in all, these in vitro data indicated that myo-inositol down-regulates the expression profile of NOX4 to decelerate ferroptosis in cisplatin-treated BUMPT cells [NOX4 promotes Ferroptosis; deduced; PMID 36611810] NOX4 increases susceptibility to ferroptosis through the ROS pathway [NOX4 promotes Ferroptosis; validated; PMID 38593505] NOX4 exacerbates Parkinson’s disease pathology by promoting neuronal ferroptosis and neuroinflammation [NOX4 promotes Ferroptosis; validated; PMID 38993139]
NOX5: Suppresses erastin-induced ferroptosis when inhibited by inhibitor [NOX5 promotes Ferroptosis; deduced; PMID 22632970]
DUOX1: Suppresses erastin-induced ferroptosis when inhibited by inhibitor [DUOX1 promotes Ferroptosis; deduced; PMID 22632970] DUOX1 silencing enhanced the cell viability of LSCC cells and suppressed ferroptosis [DUOX1 promotes Ferroptosis; validated; PMID 37536262]
DUOX2: Suppresses erastin-induced ferroptosis when inhibited by inhibitor [DUOX2 promotes Ferroptosis; deduced; PMID 22632970]
G6PD: Required in erastin-induced ferroptosis [G6PD promotes Ferroptosis; validated; PMID 22632970]
PGD: Required in erastin-induced ferroptosis [PGD promotes Ferroptosis; validated; PMID 22632970]
VDAC2: Required in erastin-induced ferroptosis [VDAC2 promotes Ferroptosis; validated; PMID 22632970] These results suggested that VDAC2 malonylation could result in the structure change of VDAC2, and affect the MMP and ROS production of mitochondria, and finally induced the ferroptosis of cardiomyocytes [VDAC2 promotes Ferroptosis; validated; PMID 37416771]
PIK3CA: Inhibitor blocked ferroptotic cell death [PIK3CA inhibits GSH, GSH inhibits Lipid ROS, Lipid ROS promotes Ferroptosis; validated; PMID 24739485]
FLT3: Inhibitor blocked ferroptotic cell death [FLT3 promotes Lipid ROS, Lipid ROS promotes Ferroptosis; validated; PMID 24739485]
SCP2: SCP-2 inhibitors showed anti-ferroptotic activity, which was substantiated by knocking down SCP-2 in Gpx4−/− cells [SCP2 promotes Ferroptosis; validated; PMID 25402683] Inhibition of SCP2 markedly protects mitochondria and reduces LPO levels, attenuating chondrocyte ferroptosis in vitro and alleviating the progression of OA in rats [SCP2 inhibits GPX4, GPX4 inhibits Ferroptosis; validated; PMID 37422468]
TP53: Inhibits cystine uptake and sensitizes cells to ferroptosis. Erastin induced high levels of cell death in p53+/+ MEFs [TP53 inhibits SLC7A11, SLC7A11 promotes Cystine, Cystine inhibits Ferroptosis; validated; PMID 25799988] Wild type p53 can induce ferroptosis upon reactive oxygen species (ROS)-induced stress [TP53 inhibits SLC7A11, SLC7A11 inhibits Ferroptosis; validated; PMID 26218928] p53^3KR/3KR Xrcc4^-/- MEF cells are very sensitive to ferroptosis. Stabilized in the spleens of p53^3KR/3KR Xrcc4^-/- mice which enables to prevent the development of pro-B-cell lymphomas [TP53 inhibits SLC7A11, SLC7A11 inhibits Ferroptosis; validated; PMID 26943586] Incubation with erastin led to profound cell death in wild-type MEFs [TP53 inhibits SLC7A11, SLC7A11 inhibits Ferroptosis; validated; PMID 27034505] p53 acetylation has a critical role in ferroptotic responses. Simultaneous loss of K98/117/161/162 acetylations is unable to induce ferroptosis, and its ability to thwart cancer growth is also abrogated [TP53 inhibits SLC7A11, SLC7A11 inhibits Ferroptosis; validated; PMID 27705786] Facilitates ART-induced ferroptosis. Conversely, knockdown of P53 blocked ART-induced ferroptosis [TP53 promotes Ferroptosis; validated; PMID 30321484] Additionally, p53 knockdown and S392A mutant both can reduced the classical ferroptotic events by BRD7 knockin, including redox-active iron overload, lipid ROS accumulation, GSH depletion, and lipid peroxidation [TP53 promotes Lipid ROS, Lipid ROS promotes Ferroptosis, TP53 inhibits GSH, GSH inhibits Ferroptosis; validated; PMID 32863216] p53 promotes RT-induced ferroptosis partly through antagonizing SLC7A11 induction [TP53 inhibits SLC7A11, SLC7A11 inhibits Lipid ROS, Lipid ROS promotes Ferroptosis; validated; PMID 33927351] p53 promoted SPIO-Serum-induced ferroptosis [TP53 inhibits SLC7A11, SLC7A11 promotes cysteine, cysteine promotes GPX4, GPX4 inhibits Lipid ROS, Lipid ROS promotes Ferroptosis; validated; PMID 33469287] p53 stimulates the dissociation-induced ferroptosis in hESCs [TP53 promotes Ferroptosis; validated; PMID 35337799] Dex can induce an increase in the expression of p53 and knocking down the expression of p53 by small interfering ribonucleic acid (siRNA) can reverse the suppression of SLC7A11 and GPX4 expression in MC3T3-E1 and MOLY4 cells, thereby reducing the production of ferroptosis [p53 inhibits (SLC7A11/GPX4), (SLC7A11/GPX4) inhibits  Ferroptosis; validated; PMID 35276555] Knockdown of p53 abrogated the ferroptotic effects of G1dP3 on MH7A cells [TP53 inhibits SLC7A11 , SLC7A11 inhibits  Ferroptosis; deduced; PMID 35860469] In our study, kayadiol promoted p53 expression, which repressed SLC7A11 and affected the synthesis of GSH, thus decreasing the activity of GPX4 and resulting in ferroptosis cell death [TP53 inhibits SLC7A11, SLC7A11 promotes GPX4, GPX4 inhibits Ferroptosis; validated; PMID 35778693] Taken together, these data suggest that p53 deficiency attenuates the ferroptosis of HS-treated MLE-12 cells [TP53 inhibits SLC7A11, SLC7A11 inhibits Ferroptosis; validated; PMID 37695738] These observations suggest that TP53 sensitizes lung cancer cells to ferroptosis, whereas mutant TP53 does the opposite [TP53 inhibits FOXM1, FOXM1 inhibits Ferroptosis; validated; PMID 37236507] p53 Activates the Lipoxygenase Activity of ALOX15B via Inhibiting SLC7A11 to Induce Ferroptosis in Bladder Cancer Cells [TP53 inhibits SLC7A11, SLC7A11 inhibits ALOX15B, ALOX15B promotes Ferroptosis; validated; PMID 36801644] p53 transcriptionally represses VKORC1L1 expression to activate ferroptosis [TP53 inhibits VKORC1L1, VKORC1L1 inhibits Ferroptosis; validated; PMID 37467745] Ferroptosis induced by DOX was prevented by either MG53 overexpression or p53 knockdown in cardiomyocytes [TP53 :+: Ferroptosis; validated; PMID 39111582]
ACSL4: Deletion of this gene likely suppress ferroptosis by limiting the membrane-resident pool of oxidation-sensitive fatty acids [ACSL4 promotes Ferroptosis; predicted; PMID 25965523] Knockdown inhibited erastin-induced ferroptosis, whereas overexpression restored ferroptosis sensitization [ACSL4 promotes 5-HETE, 5-HETE promotes Ferroptosis; validated; PMID 27565726] Inhibition of ACSL4 was effective in protecting against RSL3-induced cell death. Acsl4 KO cells are resistant to ferroptosis [ACSL4 promotes PE, PE promotes Ferroptosis; validated; PMID 27842066] An essential proferroptotic gene. Re-expression of Flag-tagged human wild-type (WT) ACSL4 (ACSL4-Flag) in Acsl4 KO Pfa1 cells restored full sensitivity to ferroptosis induction. Inhibition showed significantly prolonged survival compared to vehicle-treated mice [ACSL4 promotes Ferroptosis; validated; PMID 27842070] Knockout of Acsl4 in ferroptosis-sensitive cells conferred protection from erastin- and RSL3-induced cell death [ACSL4 promotes Ferroptosis; validated; PMID 28551825] Inhibition suppresses ferroptosis [ACSL4 promotes Lipid ROS, Lipid ROS promotes Ferroptosis; validated; PMID 30737476] Required for ferroptosis induced by erastin. ACSL4-null cells are resistant to ferroptosis induced by either erastin [ACSL4 promotes Ferroptosis; validated; PMID 30962574] Overexpression induced ferroptosis. The opposite results were observed when ACSL4 was silenced [ACSL4 inhibits GPX4, GPX4 inhibits Ferroptosis; validated; PMID 31789401] Inhibition of ACSL4 attenuates ferroptotic damage after pulmonary ischemia-reperfusion [ACSL4 inhibits GPX4, GPX4 inhibits Ferroptosis; deduced; PMID 33070393] not given [ACSL4 promotes Ferroptosis; screened; PMID 32939090] Inhibition of ACSL4 suppresses ferroptosis, inflammation and lipid accumulation triggered by arsenic [ACSL4 promotes Ferroptosis; validated; PMID 32593899] Knockdown of ACSL4 expression by specific siRNA/sgRNA significantly attenuated sorafenib-induced lipid peroxidation and ferroptosis in Huh7 cells, and also rescued sorafenib_x0002_induced inhibition of xenograft tumor growth in vivo [ACSL4 promotes Lipid ROS, Lipid ROS promotes Ferroptosis; validated; PMID 32541921] ACSL4 suppresses glioma cells proliferation via activating ferroptosis [ACSL4 inhibits GPX4, GPX4 inhibits Ferroptosis, ACSL4 promotes 5-HETE, 5-HETE promotes Ferroptosis, ACSL4 promotes 12-HETE, 12-HETE promotes Ferroptosis, ACSL4 promotes 15-HETE, 15-HETE promotes Ferroptosis; validated; PMID 31789401] ACSL4 promotes postischemic neuronal ferroptosis [ACSL4 promotes Lipid ROS, Lipid ROS promotes Ferroptosis; validated; PMID 33444733] ACSL4 positively regulated ferroptosis in lung adenocarcinoma [ACSL4 promotes iron uptake, iron uptake promotes Ferroptosis, ACSL4 promotes Lipid ROS, Lpid ROS promotes Ferroptosis, ACSL4 inhibits iron chelation, iron chelation inhibits Ferroptosis; validated; PMID 34053456] Inhibition of Acyl-CoA Synthetase Long-Chain Family Member 4 Suppresses Ferroptosis After Stroke [ACSL4 promotes Ferroptosis; validated; PMID 33889074] Downregulation of ACSL4 inhibited sev-induced ferroptosis [ACSL4 inhibits (AMPK/mTOR), (AMPK/mTOR) inhibits Ferroptosis; validated; PMID 34734006] ACSL4 inhibition protects against RSL3-induced ferroptosis in LUHMES cells [ACSL4 promotes Ferroptosis; validated; PMID 36581060] Interestingly, ACSL4 knockdown attenuated iron accumulation, oxidative stress, and ferroptosis in the OGD/R-treated H9c2 cells [ACSL4 promotes Ferroptosis; validated; PMID 36483736] ACSL4 is overexpressed in psoriasis and enhances inflammatory responses by activating ferroptosis [ACSL4 promotes Ferroptosis; validated; PMID 35868067] Direct inhibition of acsl4a and tfr1a, or silencing of acsl4a and tfr1a with specific siRNA suppressed ferroptosis and pericardial edema [ACSL4  promotes Ferroptosis; validated; PMID 35978430] ACSL4 is essential for radiation-induced intestinal injury by initiating ferroptosis [ACSL4 promotes Ferroptosis; validated; PMID 35869042] As-IV promoted the transcription of Fto by upregulating Atf3, resulting in decreased m6 A levels of Acsl4, thus, improving neuronal injury in IS by inhibiting ferroptosis [ACSL4 :+: Ferroptosis; validated; PMID 37300304] Depletion of either ACSL4 or MBOAT7 alone rendered control cells resistant to ferroptosis, while MMD OE alone sensitized control cells to ferroptosis (Figures 4B and 4D) [ACSL4 promotes Ferroptosis; validated; PMID 37691145] Reduced ACSL4 subsequently blocks the biosynthesis of polyunsaturated fatty acid containing lipids, thereby inhibiting lipid peroxidation and ferroptosis, a unique iron-dependent form of oxidative cell death [ACSL4 promotes Ferroptosis; validated; PMID 37428466] ACSL4 inhibition prevents macrophage ferroptosis and alleviates fibrosis in bleomycin-induced systemic sclerosis model [ACSL4 promotes Ferroptosis; validated; PMID 37884942] ACSL4 promotes ferroptosis and M1 macrophage polarization to regulate the tumorigenesis of nasopharyngeal carcinoma [ACSL4 promotes Ferroptosis; validated; PMID 37451020] Rescue experiments showed that miR-29a-3p downregulation or ACSL4 overexpression expedited ferroptosis of Hemin-treated HT-22 cells [ACSL4 promotes Ferroptosis; validated; PMID 36919939] These findings collectively indicate that inhibition of ACSL4 suppresses CaOx-induced lipid peroxidation, thereby mitigating ferroptosis and renal fibrosis [ACSL4 promotes Ferroptosis; validated; PMID 37893066] Inhibiting ACSL4 reduced TECs ferroptosis in vivo [ACSL4 promotes Ferroptosis; validated; PMID 37670055] ACSL4 mediates inflammatory bowel disease and contributes to LPS-induced intestinal epithelial cell dysfunction by activating ferroptosis and inflammation [ACSL4 promotes Ferroptosis; validated; PMID 39247444] ACSL4 overexpression significantly enhanced ferroptosis [ACSL4 promotes Ferroptosis; validated; PMID 39285560]
LPCAT3: Deletion of this gene likely suppress ferroptosis by limiting the membrane-resident pool of oxidation-sensitive fatty acids [LPCAT3 promotes Ferroptosis; predicted; PMID 25965523] Knockdown of Lpcat3 increased resistance to ferroptosis triggered by RSL3 [LPCAT3 promotes Ferroptosis; validated; PMID 27842066] not given [LPCAT3 promotes Ferroptosis; screened; PMID 32939090] LPCAT3 Inhibition Partly Protects Cancer Cells from Ferroptosis [LPCAT3 promotes Ferroptosis; validated; PMID 35658397] LPCAT3 aggravates ferroptosis after SAH [LPCAT3 promotes Ferroptosis; validated; PMID 38484924]
NRAS: NRAS12V mutant protects RMS13 cells from ferroptotic cell death [NRAS promotes Ferroptosis; deduced; PMID 26157704]
KRAS: KRAS12V mutant protects RMS13 cells from ferroptotic cell death [KRAS promotes Ferroptosis; deduced; PMID 26157704] Oncogenic KRAS Promotes Ferroptosis in Pancreatic Cancer Through Regulation of the Fosl1-Tfrc Axis [KRAS promotes FOSL1, FOSL1 promotes TFRC, TFRC promotes Ferroptosis; validated; PMID 39626178]
HRAS: HRAS12V mutant protects RMS13 cells from ferroptotic cell death [HRAS promotes Ferroptosis; deduced; PMID 26157704] HRAS Induces Ferroptosis through Upregulating HSPB1 in Hepatocellular Carcinoma [HRAS promotes Ferroptosis; validated; PMID 39041273]
